Organism: Danio rerio
Source: Alliance of Genome Resources disease annotations
Evidence codes: IEA electronic annotation; TAS traceable author statement

Associated genes (1):
- tmem67 (transmembrane protein 67): implicated, TAS (xu095) PMID:33574160 | implicated via orthology, IEA based on TMEM67 (Hsa), Tmem67 (Rno)

Disease: Meckel syndrome 3
A Meckel syndrome that has material basis in an autosomal recessive mutation of the TMEM67 gene on chromosome 8q22.1.
Identifier: DOID:0070117
Synonyms: Meckel-Gruber Syndrome, Type 3; Meckel syndrome type 3; MKS3
Parent terms: is a Meckel syndrome; is a polycystic kidney disease; is a Encephalocele; is a Ciliary Motility Disorders
